Organism: Homo sapiens
Source: ChEA3 tissue library, cervix
Content: genes co-expressed with the factor in samples of this tissue

Co-expressed genes (300):
NSUN2, CCT5, BRIX1, AIMP2, FASTKD3, EIF2B1, MTRR, MCCC2, WDR3, BZW2, TSR1, HENMT1, PDE1A, SPIN2B, MTARC1, CDC25A, CSTF2, SFXN4, POLR1B, MAOB, CCDC138, GMDS, DKC1, BUB1B, PRMT3,
TFCP2, TARS1, DHX9, PRAME, RP11-793I11.1, CNTNAP4, DCAF1, HAUS6P3, SAAL1, LSG1, PPIAP31, YARS2, CATSPER3, NOP2, E2F3, ACTR5, CT45A5, NUP160, GNL3, LAS1L, DDX31, RP11-133N21.7, SYBU, EPRS1, ACTG1P20,
RBBP7, EEF1A1P32, AC243945.1, CT45A1, BTBD3, UROS, UCK2, ATP1B3, ACTR3B, EEF1A1P12, CETP, MYO5BP2, ENTR1, CNTF, ELAC2, SPAG5, LGR4, DDX20, RP11-307P22.1, TXLNG, HSPA9, MKRN2, INHA, CCT3, NOLC1,
POLR1C, NADK2, DNAJC2, LDHAP3, EEF1GP1, RBBP6, AFG3L2, FGL1, KIF23, NUP88, IMP4, FOXD4L1, SULT4A1, CCT2, GEMIN5, CEP85, HNRNPA1P30, LARP4, HDHD5, HIRA, LDHAP7, KIF4A, RPAP3, JADE3, C5orf22,
PUS7, PQBP1, ICE1, RASGEF1A, KRT8P36, SNRNP48, ALG1, SNRPA1, HSP90B2P, RIOK1, MCM3, FH, TRIT1, PES1, GCSH, CTD-2267D19.4, LRP8, KRT8P45, RRM1, RP11-234B24.6, SLC35G1, ZFR, RAF1, C1QBP, KIF15,
RBP4, PRPS1, TENT4A, SCML2, ABHD3, UTP14A, KRT18P10, MRPS27, HNRNPA1P23, METTL13, HNRNPA1, SHTN1, PRC1, RPL36A, ORC1, EZH2, INTS10, GLCCI1, KRT8P48, FBXO7, DACT2, FGG, COG2, FAM24B, SLC1A3,
TMEM97, DROSHA, PTGS1, AC083899.3, AP000350.10, SUPV3L1, RERG, MTCH2, AHCYL1, YWHABP2, HPDL, CCT5P2, RAN, TCF24, WBP11, CYB5B, CCDC43, RP11-372E1.1, NUSAP1, AHCTF1, ADIPOR2, CTPS1, NOP58, NEUROG2, ZWINT,
CDC6, SPDL1, CPSF7, FBN2, GAPDHP40, KRT18P65, RPSAP54, YY2, ZNF622, KRT8P8, QSOX2, TIMELESS, KIF20A, GPR37, CAPRIN1, GMNN, AC004967.7, EIF3B, EFTUD2, MRM3, NDUFS3, AFG2B, MFF, RFC5, IREB2,
RP1-13D10.3, FTH1P3, SFPQ, ITPA, ULBP1, CYP11A1, PGAP2, RP5-860F19.8, KRT8P9, AUNIP, PRELID3A, AC125232.1, RP11-183G22.1, HNRNPA1P55, ZWILCH, RP1-228P16.1, KRT8P49, AIFM1, CUTC, MCIDAS, FTH1P23, CMBL, ODC1, PARP2, LARS2,
TAF5, PRG4, PCNA, ATP5F1B, SF3A3, NAP1L4, NAT10, RP4-595K12.1, EEF1A1P14, CENPV, ORC5, GPS2P1, CENPO, ATPSCKMT, PTPMT1, HSPD1, TMA16P2, ALPP, FASTKD5, SMN2, CCNE1, TDG, SLC16A1, MKS1, GRAMD4P7,
BAIAP2L1, KRT8P31, EEF1A1P3, AC021016.7, MLH1, HNRNPR, CUZD1, PRDX6, GLRXP3, YBX3, KRT18, FEN1, ZIC5, MALSU1, WNT10B, DDX1, RPSAP53, SLC18B1, ASCC2, KCNH4, HNRNPA1P69, AKR1B1, KRT18P40, MAGEA6, NPM1P9,
CHAC2, MAPDA, RPSAP63, MTND6P22, NCAPD3, RP11-371A22.1, KRT18P23, NME1-NME2, RP11-173A6.2, NONO, GAPDHP2, RPL7AP8, RPP25, TYMS, LYG1, HCCS, PDCD6, NADK, RPA1, HSD17B10, ZNF202, MAGEA1, PRDM10, TOE1, TAF4B

Transcription factor: NKRF (NFKB repressing factor)
